Gene list: Multiple congenital anomalies
Species: Homo sapiens
Database: Enrichr library DisGeNET
Set type: genes associated with a disease
Resource: https://www.disgenet.org

Genes (16):
- TP63 (tumor protein p63)
- AFF4 (ALF transcription elongation factor 4)
- POLD1 (DNA polymerase delta 1, catalytic subunit)
- PACS1 (phosphofurin acidic cluster sorting protein 1)
- GSK3B (glycogen synthase kinase 3 beta)
- CHUK (component of inhibitor of nuclear factor kappa B kinase complex)
- NRXN1 (neurexin 1)
- LEFTY2 (left-right determination factor 2)
- VRK1 (VRK serine/threonine kinase 1)
- PTEN (phosphatase and tensin homolog)
- CTNNB1 (catenin beta 1)
- BMAL1 (basic helix-loop-helix ARNT like 1)
- GPER1 (G protein-coupled estrogen receptor 1)
- SETBP1 (SET binding protein 1)
- FGFR2 (fibroblast growth factor receptor 2)
- CECR (cat eye syndrome chromosome region)
